Organism: Homo sapiens
Source: miEAA, HMDD precursor

microRNAs (30):
- hsa-mir-106a
- hsa-mir-10a
- hsa-mir-122
- hsa-mir-1246
- hsa-mir-132
- hsa-mir-146a
- hsa-mir-146b
- hsa-mir-150
- hsa-mir-155
- hsa-mir-186
- hsa-mir-193a
- hsa-mir-19b-1
- hsa-mir-19b-2
- hsa-mir-200b
- hsa-mir-200c
- hsa-mir-206
- hsa-mir-21
- hsa-mir-221
- hsa-mir-223
- hsa-mir-224
- hsa-mir-31
- hsa-mir-320a
- hsa-mir-346
- hsa-mir-34c
- hsa-mir-362
- hsa-mir-424
- hsa-mir-505
- hsa-mir-595
- hsa-mir-629
- hsa-mir-99b

microRNA set: Inflammatory Bowel Diseases
